Organism: Homo sapiens
Source: Harmonizome dataset Pathway Commons Protein-Protein Interactions
Set type: interacting protein
Association: protein-protein associations from low-throughput or high-throughput protein-protein interaction data
Measurement: association by data aggregation

Genes (527):
ABHD12, ACOT8, ACTB, ADRM1, AFG3L2, AGK, AIFM1, AKAP8L, AKT1, AKT2, AKT3, ALG1, ALYREF, ANKLE2, AP1G1, APC, APP, ARCN1, ARL8A, ASPH, ATM, ATP1A1, ATP1B3, ATP2A2, ATP5F1A,
ATP5F1C, ATP5F1D, ATP5MF, ATP5MG, ATP5MK, ATP5PB, ATP5PD, ATP5PF, ATP5PO, ATXN10, ATXN2L, AUP1, AURKB, AXIN1, BAG2, BAX, BCAP31, BRCA1, BSG, BZW1, C1QBP, C3, CAD, CALM1, CANX,
CCDC124, CCDC47, CCDC85C, CCNB1, CCNB2, CCNG2, CCT2, CCT3, CCT4, CCT5, CCT6A, CCT7, CCT8, CDC42EP1, CDIPT, CDK1, CEP43, CEPT1, CERT1, CFL1, CHCHD3, CHCHD6, CHD4, CHEK2, CHP1,
CLN6, CLPB, CLPP, CLPX, CLTA, COPA, COPB1, COPG2, COX17, COX4I1, COX5A, COX6C, COXFA4, CPT2, CSE1L, CTNNB1, CTTNBP2, CTTNBP2NL, CYB5B, CYB5R3, DAD1, DARS1, DDB1, DDOST, DDX6,
DHCR7, DHRS7, DHRS7B, DNAJA1, DNAJA2, DNAJA4, DNAJB1, DNAJB11, DNAJC11, DNAJC7, DPM1, DZIP1, ECPAS, EEF1B2, EEF1G, EEF2, EGFR, EIF2S1, EIF3B, EIF3H, EIF3I, EIF4A1, ELOB, ELOC, EMD,
EP300, EPHX1, EPRS1, ERLIN2, ERP44, ESPL1, ESYT2, FAF1, FAF2, FAM162A, FAM186B, FANCD2, FANCI, FAR1, FECH, FKBP8, FOXK1, FOXK2, FRAT1, FRAT2, GANAB, GATAD2A, GCDH, GCN1, GID8,
GIGYF1, GLUD1, GNB3, GTF3C1, GTF3C3, GTF3C5, GTF3C6, HACD3, HADHA, HADHB, HAX1, HEATR1, HIGD1A, HM13, HNRNPD, HNRNPDL, HNRNPF, HNRNPH1, HNRNPK, HNRNPM, HSD17B12, HSP90AA1, HSP90AB1, HSPA4, HSPA4L,
HSPA5, HSPA6, HSPBP1, HSPH1, HUWE1, HYOU1, IARS1, IER3, IFIH1, IGBP1, IMMT, IMPDH2, IPO7, IRAK1, IRS4, JMJD6, KDELR2, KPNA2, KPNB1, KRTCAP2, LAGE3, LAMP1, LARS1, LETM1, LMAN1,
LMAN2, LRPPRC, LYPLAL1, LZTR1, M6PR, MAD2L1, MAGED1, MAGED2, MAIP1, MAPK1, MARS1, MAT2A, MBD3, MBP, MDM2, MGME1, MICOS13, MLF2, MLLT11, MMS19, MOB4, MTA1, MTA2, MTHFD2, MTREX,
NAP1L1, NDUFA13, NDUFA5, NDUFA8, NDUFAF3, NDUFAF4, NDUFS3, NDUFS7, NIPSNAP1, NOMO3, NRF1, NUCLEOLIN, NUP205, NUP93, OSBPL8, OSGEP, PABPC1, PACSIN2, PARP1, PAXIP1, PCBP1, PCBP2, PCNA, PCYOX1, PDPK1,
PELO, PFDN2, PFDN5, PFDN6, PGRMC1, PGRMC2, PHB1, PHB2, PHGDH, PI4KA, PNKD, POLDIP2, POLR2H, PPFIA1, PPFIA2, PPFIA3, PPME1, PPP2CA, PPP2CB, PPP2R1A, PPP2R1B, PPP2R2A, PPP2R2D, PPP2R3B, PPP2R5A,
PPP2R5B, PPP2R5D, PPP2R5E, PPP6C, PPP6R3, PRKAA1, PRKCD, PRKDC, PRPF8, PRR14L, PSMA1, PSMA2, PSMA3, PSMA4, PSMA5, PSMA6, PSMA7, PSMA8, PSMB1, PSMB10, PSMB2, PSMB3, PSMB4, PSMB5, PSMB6,
PSMB7, PSMB8, PSMB9, PSMC1, PSMC2, PSMC3, PSMC4, PSMC5, PSMC6, PSMD1, PSMD10, PSMD11, PSMD12, PSMD13, PSMD14, PSMD2, PSMD3, PSMD4, PSMD5, PSMD6, PSMD7, PSMD8, PSMD9, PSME1, PSME2,
PSME3, PSME4, PSMF1, PSMG3, PTPA, PTRH2, PXN, RAB10, RAB11A, RAB14, RAB1B, RAB21, RAB5C, RAB6A, RAB7A, RAD23A, RAF1, RANBP1, RANBP9, RARS1, RBBP4, RBBP7, RBM7, RCN2, RFC3,
RFT1, RHBDD2, RPL12, RPL13, RPL15, RPL17, RPL18, RPL19, RPL21, RPL22, RPL23, RPL23A, RPL24, RPL26, RPL27, RPL29, RPL3, RPL31, RPL35, RPL36, RPL4, RPL5, RPL6, RPL7, RPL8,
RPLP0, RPLP1, RPLP2, RPN1, RPN2, RPS14, RPS27, RPS28, RPS3A, RPS4X, RPS6, RPS7, RPSA, RUVBL1, RUVBL2, S100A11, S100A9, SACM1L, SCAMP3, SCO2, SDF2L1, SDF4, SDHA, SEC22B, SEC61A1,
SEC61B, SERBP1, SERTAD4, SF3B3, SFXN1, SGO1, SIKE1, SKP1, SLC16A1, SLC1A5, SLC25A1, SLC25A10, SLC25A11, SLC25A12, SLC25A13, SLC25A18, SLC25A19, SLC25A21, SLC25A22, SLC25A3, SLC25A33, SLC25A4, SLC25A5, SLC25A6, SLC2A1,
SLC37A4, SLC39A7, SLC3A2, SLC7A5, SLMAP, SMC3, SMC4, SNRPF, SOX2, SPTLC1, SRPRB, SRSF2, SSR1, SSR3, SSR4, ST13, STAG2, STAT1, STAT2, STAT3, STIP1, STOML2, STRIP1, STRN, STRN3,
STRN4, STT3A, STUB1, SV2A, SWAP70, SYNGR1, SYNJ2BP, TAGLN2, TARS2, TCP1, TECR, TFRC, THOC2, TIMM10, TIMM13, TIMM23, TIMM50, TIMMDC1, TM9SF2, TMED10, TMED2, TMEM109, TMEM205, TMEM33, TMPO,
TMX1, TNPO2, TNPO3, TNS2, TOMM22, TOMM70, TP53, TRAFD1, TRAP1, TRIM28, TTC1, TUBA1A, TUBA1B, TUBA1C, TUBB, TUBB2A, TUBB2B, TUBB3, TUBB4A, TUBB4B, TUBB6, TXN, UBC, UBD, UBE2C,
UBE2S, UFL1, UGP2, UQCRC1, UQCRC2, USP7, VAMP3, VAPA, VAT1, VBP1, VCP, VDAC1, VDAC2, VIM, WDR6, XPO1, XPO5, XPOT, XRCC5, XRCC6, YBX1, YWHAB, YWHAE, YWHAZ, ZCCHC8,
ZMPSTE24, ZNG1F

Gene set: PPP2R5C
protein phosphatase 2, regulatory subunit B', gamma. The product of this gene belongs to the phosphatase 2A regulatory subunit B family. Protein phosphatase 2A is one of the four major Ser/Thr phosphatases, and it is implicated in the negative control of cell growth and division. It consists of a common heteromeric core enzyme, which is composed of a catalytic subunit and a constant regulatory subunit, that associates with a variety of regulatory subunits. The B regulatory subunit might modulate substrate selectivity and catalytic activity. This gene encodes a gamma isoform of the regulatory subunit B56 subfamily. Alternatively spliced transcript variants encoding different isoforms have been identified. [provided by RefSeq, Jul 2008] (NCBI Entrez Gene Database, 5527)
Link: http://www.ncbi.nlm.nih.gov/gene/5527
